Organism: Candida tropicalis MYA-3404
Source: Gene Ontology annotations
Aspect: biological process
Evidence codes: IEA electronic annotation

Genes annotated directly (1):
- CSR1 (Csr1p): acts upstream of or within, IEA

GO term: regulation of zinc ion transport
Any process that modulates the frequency, rate or extent of the directed movement of zinc ions (Zn2+) into, out of or within a cell, or between cells, by means of some agent such as a transporter or pore.
Identifier: GO:0071579
Parent terms: is a regulation of metal ion transport
Regulates: regulates zinc ion transport
